Organism: Mus musculus
Source: MSigDB 2026.2.Mm, GO biological process

Members (244):
Aatf, Abt1, Ang, Ang2, Ang4, Ang5, Ang6, Bop1, Bpifb4, Brix1, Bud23, Bysl, C1d, Cavin1, Cdkn2a, Crebbp, Dcaf13, Ddx10, Ddx11, Ddx18, Ddx27, Ddx47, Ddx49, Ddx52, Ddx54,
Ddx55, Dedd, Dicer1, Dimt1, Dis3, Dis3l, Dkc1, Drosha, Ebna1bp2, Eif6, Emg1, Ercc2, Eri1, Eri2, Eri3, Ern2, Esf1, Exosc1, Exosc10, Exosc2, Exosc3, Exosc4, Exosc5, Exosc6, Exosc7,
Exosc8, Exosc9, Fbl, Fbll1, Fcf1, Fdxacb1, Ftsj3, Gar1, Gemin4, Gtf2h5, Gtf3c1, Gtf3c2, Gtf3c5, Gtpbp4, Heatr1, Hnrnpm, Imp3, Imp4, Ippk, Kat2b, Kri1, Las1l, Lsm6, Lyar, Macroh2a1,
Macroh2a2, Mak16, Mars1, Mettl15, Mettl18, Mettl5, Mphosph10, Mphosph6, Mrm1, Mrm2, Mrm3, Mrto4, Mterf4, Mtor, Mtrex, Myc, Myef2, Myg1, Naf1, Nat10, Ncl, Ngdn, Nhp2, Nob1, Noc4l,
Nol10, Nol11, Nol6, Nol7, Nol8, Nol9, Nop10, Nop14, Nop2, Nop53, Nop9, Npm1, Npm3, Nsa2, Nsun2, Nsun4, Nsun5, Nsun6, Nudt16, Nvl, Pak1ip1, Pdcd11, Pelp1, Pes1, Pih1d1,
Pih1d2, Pin4, Polr1a, Polr1b, Polr1e, Polr1g, Polr3b, Pop4, Pop5, Ppan, Prkdc, Pwp1, Pwp2, Rbfa, Rbm34, Rcl1, Rexo1, Rexo4, Rexo5, Riok1, Riok2, Riok3, Rmrp, Rnasel, Rnf10,
Rpf1, Rpf2, Rpl11, Rpl14, Rpl27, Rpl35, Rpl35a, Rpl37, Rpl5, Rpl7, Rpl7a, Rpl7l1, Rpp40, Rps13, Rps14, Rps15, Rps16, Rps17, Rps19, Rps21, Rps24, Rps25, Rps27, Rps27l, Rps28,
Rps6, Rps7, Rpusd1, Rpusd2, Rpusd3, Rpusd4, Rrp1, Rrp15, Rrp1b, Rrp36, Rrp7a, Rrp9, Rrs1, Sart1, Sbds, Sde2, Sirt7, Slfn1, Slfn14, Slfn2, Slfn8, Slfn9, Slx9, Smarca4, Smarcb1,
Snu13, Spin1, Spout1, Srfbp1, Taf1b, Tbl3, Tcof1, Tfb1m, Tfb2m, Top1, Trir, Trmt112, Trp53, Tsr1, Tsr2, Tsr3, Urb1, Usp36, Utp11, Utp14a, Utp14b, Utp15, Utp18, Utp20, Utp23,
Utp25, Utp3, Utp4, Utp6, Wdr12, Wdr18, Wdr3, Wdr36, Wdr43, Wdr46, Wdr55, Wdr74, Wdr75, Xrn1, Ybey, Ythdf2, Zcchc4, Znhit3, Znhit6

Gene set: GOBP_RRNA_METABOLIC_PROCESS
rRNA metabolic process
Exact source: GO:0016072
